Organism: Homo sapiens
Source: miEAA, miRTarBase mature

microRNAs (27):
- hsa-miR-122-5p
- hsa-miR-1224-3p
- hsa-miR-1234-3p
- hsa-miR-125a-3p
- hsa-miR-16-5p
- hsa-miR-186-3p
- hsa-miR-203a-3p
- hsa-miR-3667-5p
- hsa-miR-378a-5p
- hsa-miR-382-5p
- hsa-miR-3934-5p
- hsa-miR-431-5p
- hsa-miR-4454
- hsa-miR-4495
- hsa-miR-4635
- hsa-miR-4670-3p
- hsa-miR-511-5p
- hsa-miR-526b-5p
- hsa-miR-630
- hsa-miR-665
- hsa-miR-6790-3p
- hsa-miR-6807-5p
- hsa-miR-6821-3p
- hsa-miR-6872-3p
- hsa-miR-7107-5p
- hsa-miR-764
- hsa-miR-93-3p

microRNA set: SMURF2
